Gene set: Mouse Motor Cortex-cluster-Kit+ Layer 6 Glutamatergic Neuron, Corticothalamic-Projecting 2
Species: Mus musculus
Database: Enrichr library Azimuth 2023
Set type: marker genes of a cell type
Resource: https://azimuth.hubmapconsortium.org/

Genes (9):
- Chgb (chromogranin B)
- Cobll1 (Cobl-like 1)
- Dkk2 (dickkopf WNT signaling pathway inhibitor 2)
- Garnl3 (GTPase activating RANGAP domain-like 3)
- GM26883
- Kctd16 (potassium channel tetramerisation domain containing 16)
- Kit (Kit proto-oncogene receptor tyrosine kinase)
- Rmst (rhabdomyosarcoma 2 associated transcript (non-coding RNA))
- Zfpm2 (zinc finger protein, multitype 2)
